microRNA set: guanyl-nucleotide exchange factor activity (GO:0005085)
Species: Homo sapiens
Database: miEAA, GO Annotations indirect mature

microRNAs (1585):
hsa-miR-6855-5p hsa-miR-27a-3p hsa-miR-6851-3p hsa-miR-655-3p hsa-miR-17-5p hsa-miR-518d-5p hsa-miR-1289 hsa-miR-4733-3p hsa-miR-4802-5p hsa-miR-6764-5p hsa-miR-511-3p hsa-miR-520d-3p hsa-miR-1225-3p hsa-miR-2115-5p hsa-miR-4635 hsa-miR-532-3p hsa-miR-6715a-3p hsa-miR-4288 hsa-miR-1207-3p hsa-miR-7152-5p hsa-miR-548z hsa-miR-3616-5p hsa-miR-4662b hsa-miR-548m hsa-miR-450a-1-3p
hsa-miR-3192-5p hsa-miR-223-5p hsa-miR-3922-5p hsa-miR-423-3p hsa-miR-5680 hsa-miR-578 hsa-miR-6499-3p hsa-miR-2116-5p hsa-miR-4757-5p hsa-miR-4534 hsa-miR-181b-5p hsa-miR-4781-3p hsa-miR-5692c hsa-miR-208a-3p hsa-miR-5582-5p hsa-miR-193b-5p hsa-miR-876-5p hsa-miR-663b hsa-miR-6821-3p hsa-miR-125a-5p hsa-miR-5698 hsa-miR-6506-5p hsa-miR-4685-5p hsa-miR-1203 hsa-miR-6769a-5p
hsa-miR-203a-5p hsa-miR-6079 hsa-miR-302a-5p hsa-miR-660-3p hsa-miR-3913-3p hsa-miR-4524b-3p hsa-miR-1301-5p hsa-miR-640 hsa-miR-4277 hsa-miR-92a-3p hsa-miR-4685-3p hsa-miR-107 hsa-miR-4696 hsa-miR-6504-3p hsa-miR-93-3p hsa-miR-3682-3p hsa-miR-4686 hsa-miR-500b-5p hsa-miR-4755-5p hsa-miR-1260a hsa-miR-3191-5p hsa-miR-8079 hsa-miR-6776-5p hsa-miR-6130 hsa-miR-548au-3p
hsa-miR-299-3p hsa-miR-1247-5p hsa-miR-6731-5p hsa-miR-6501-3p hsa-miR-7702 hsa-miR-744-3p hsa-miR-6829-5p hsa-miR-200b-5p hsa-miR-323a-5p hsa-miR-25-5p hsa-miR-6124 hsa-miR-873-3p hsa-miR-1827 hsa-miR-8086 hsa-miR-8052 hsa-miR-31-5p hsa-miR-130b-3p hsa-miR-335-5p hsa-miR-676-3p hsa-miR-4802-3p hsa-miR-6790-3p hsa-miR-4441 hsa-miR-605-3p hsa-miR-106b-5p hsa-miR-766-3p
hsa-miR-765 hsa-miR-5588-3p hsa-miR-302b-3p hsa-miR-375-3p hsa-miR-4477b hsa-miR-513a-5p hsa-miR-140-5p hsa-miR-6733-3p hsa-miR-877-3p hsa-miR-6732-3p hsa-miR-6864-3p hsa-miR-4510 hsa-miR-1303 hsa-miR-524-3p hsa-miR-5195-3p hsa-miR-4701-3p hsa-miR-3666 hsa-miR-665 hsa-miR-4774-3p hsa-miR-199b-5p hsa-miR-4783-3p hsa-miR-2467-5p hsa-miR-7-5p hsa-miR-633 hsa-miR-378a-5p
hsa-miR-6840-3p hsa-miR-6793-3p hsa-miR-3152-5p hsa-miR-216a-3p hsa-miR-3681-3p hsa-miR-128-3p hsa-miR-5584-3p hsa-miR-767-5p hsa-miR-4723-3p hsa-miR-4500 hsa-miR-6879-5p hsa-miR-212-5p hsa-miR-92b-5p hsa-miR-6805-5p hsa-miR-135a-5p hsa-miR-4645-3p hsa-miR-4302 hsa-miR-4436b-3p hsa-miR-6754-3p hsa-miR-6808-5p hsa-miR-320c hsa-miR-520g-3p hsa-miR-3688-3p hsa-miR-4692 hsa-miR-6852-5p
hsa-miR-6078 hsa-miR-3178 hsa-miR-380-3p hsa-miR-1237-5p hsa-miR-429 hsa-miR-4731-5p hsa-miR-4494 hsa-miR-1913 hsa-miR-942-3p hsa-miR-769-5p hsa-miR-646 hsa-miR-494-5p hsa-miR-186-5p hsa-miR-4735-3p hsa-miR-6780b-5p hsa-miR-122b-3p hsa-miR-3175 hsa-miR-192-5p hsa-miR-30b-5p hsa-miR-31-3p hsa-miR-3122 hsa-miR-3126-5p hsa-miR-4426 hsa-miR-1206 hsa-let-7f-5p
hsa-miR-4643 hsa-miR-4713-5p hsa-miR-4295 hsa-miR-573 hsa-miR-4691-3p hsa-miR-3065-3p hsa-miR-4505 hsa-miR-324-5p hsa-miR-362-5p hsa-miR-610 hsa-miR-4762-5p hsa-miR-759 hsa-miR-1227-3p hsa-miR-23c hsa-miR-3188 hsa-miR-892c-5p hsa-miR-5100 hsa-miR-18a-3p hsa-miR-6129 hsa-miR-23b-3p hsa-miR-3670 hsa-miR-3650 hsa-miR-1972 hsa-miR-501-3p hsa-miR-6744-3p
hsa-miR-339-5p hsa-miR-29b-1-5p hsa-miR-6792-5p hsa-miR-5089-3p hsa-miR-548aj-5p hsa-miR-6510-5p hsa-miR-4679 hsa-miR-670-5p hsa-miR-3163 hsa-miR-4799-5p hsa-miR-149-5p hsa-miR-501-5p hsa-miR-579-3p hsa-miR-3664-3p hsa-miR-4763-5p hsa-miR-211-3p hsa-miR-6894-5p hsa-miR-8057 hsa-miR-629-3p hsa-miR-96-5p hsa-miR-2276-3p hsa-miR-6843-3p hsa-miR-337-3p hsa-miR-8074 hsa-miR-764
hsa-miR-4514 hsa-miR-548o-3p hsa-miR-634 hsa-miR-183-5p hsa-miR-3924 hsa-let-7a-2-3p hsa-miR-4717-3p hsa-miR-3132 hsa-miR-24-3p hsa-miR-4433a-3p hsa-miR-485-3p hsa-miR-532-5p hsa-miR-643 hsa-miR-6793-5p hsa-miR-3665 hsa-miR-5000-3p hsa-miR-6879-3p hsa-miR-4795-5p hsa-miR-1268a hsa-miR-4447 hsa-miR-9-5p hsa-miR-1229-3p hsa-miR-6781-5p hsa-miR-6895-3p hsa-miR-3661
hsa-miR-582-5p hsa-miR-1185-2-3p hsa-miR-7113-3p hsa-miR-128-2-5p hsa-miR-3646 hsa-miR-4804-3p hsa-miR-183-3p hsa-miR-3184-3p hsa-miR-5579-5p hsa-miR-4748 hsa-miR-376a-5p hsa-miR-6893-3p hsa-miR-941 hsa-miR-4713-3p hsa-miR-4690-5p hsa-miR-5010-3p hsa-miR-615-3p hsa-miR-4487 hsa-miR-567 hsa-miR-4315 hsa-miR-1255b-2-3p hsa-miR-1183 hsa-miR-6756-5p hsa-miR-5707 hsa-miR-4329
hsa-miR-449a hsa-miR-3912-5p hsa-miR-34b-3p hsa-miR-4789-3p hsa-miR-4786-3p hsa-miR-6750-5p hsa-miR-208b-3p hsa-miR-1224-5p hsa-miR-7161-3p hsa-miR-7111-3p hsa-miR-1914-5p hsa-miR-371b-3p hsa-miR-4719 hsa-miR-195-5p hsa-miR-4724-3p hsa-miR-6090 hsa-miR-3679-5p hsa-miR-21-3p hsa-miR-1249-5p hsa-miR-3146 hsa-miR-5699-3p hsa-miR-4327 hsa-miR-1185-1-3p hsa-miR-5002-5p hsa-miR-4446-3p
hsa-miR-7151-5p hsa-miR-6788-5p hsa-miR-6875-3p hsa-miR-4667-5p hsa-miR-4687-5p hsa-miR-5197-3p hsa-miR-1307-3p hsa-miR-130a-3p hsa-miR-203a-3p hsa-miR-1234-3p hsa-miR-4480 hsa-miR-8089 hsa-miR-138-2-3p hsa-miR-670-3p hsa-miR-6850-3p hsa-miR-6845-3p hsa-miR-3177-5p hsa-miR-3622b-3p hsa-miR-636 hsa-miR-3937 hsa-miR-3674 hsa-let-7e-5p hsa-miR-4756-3p hsa-miR-296-3p hsa-miR-4731-3p
hsa-miR-4694-3p hsa-miR-3977 hsa-miR-4475 hsa-miR-6721-5p hsa-miR-511-5p hsa-miR-1272 hsa-miR-7152-3p hsa-miR-129-5p hsa-miR-6798-5p hsa-miR-6801-5p hsa-miR-558 hsa-miR-99a-3p hsa-miR-4508 hsa-miR-6730-5p hsa-miR-29c-3p hsa-miR-4650-3p hsa-miR-6779-5p hsa-miR-6830-5p hsa-miR-454-3p hsa-miR-6081 hsa-miR-7849-3p hsa-miR-4294 hsa-miR-5687 hsa-miR-4695-3p hsa-miR-6500-3p
hsa-miR-5699-5p hsa-miR-5186 hsa-miR-365a-5p hsa-miR-140-3p hsa-miR-3923 hsa-miR-3688-5p hsa-miR-1245a hsa-miR-4747-3p hsa-miR-4665-3p hsa-miR-4472 hsa-miR-15a-3p hsa-miR-449b-5p hsa-miR-663a hsa-miR-150-5p hsa-miR-6814-5p hsa-miR-1295b-5p hsa-miR-5192 hsa-miR-1252-3p hsa-miR-6838-5p hsa-miR-7151-3p hsa-miR-6791-5p hsa-miR-4446-5p hsa-miR-301b-3p hsa-miR-7515 hsa-miR-329-3p
hsa-miR-744-5p hsa-miR-1260b hsa-miR-510-5p hsa-miR-4653-3p hsa-miR-2110 hsa-miR-520a-3p hsa-miR-6507-5p hsa-miR-6865-3p hsa-miR-200b-3p hsa-miR-7161-5p hsa-miR-3153 hsa-miR-218-5p hsa-miR-450a-5p hsa-miR-4507 hsa-miR-4539 hsa-miR-5586-3p hsa-miR-1256 hsa-miR-10b-3p hsa-miR-302e hsa-miR-4659a-5p hsa-miR-525-5p hsa-miR-6507-3p hsa-miR-4720-3p hsa-miR-1915-5p hsa-miR-4661-3p
hsa-miR-1321 hsa-miR-483-5p hsa-miR-4491 hsa-miR-3675-5p hsa-miR-4787-3p hsa-miR-4668-3p hsa-miR-208a-5p hsa-miR-320b hsa-miR-527 hsa-miR-518e-5p hsa-miR-4524a-5p hsa-miR-4708-3p hsa-miR-4690-3p hsa-miR-548h-3p hsa-miR-548x-5p hsa-miR-188-5p hsa-miR-30c-1-3p hsa-miR-16-2-3p hsa-miR-223-3p hsa-miR-3929 hsa-miR-3689c hsa-miR-5692b hsa-miR-1825 hsa-miR-758-5p hsa-miR-4453
hsa-miR-197-5p hsa-miR-520f-3p hsa-miR-6833-3p hsa-miR-548am-3p hsa-miR-548bb-3p hsa-miR-6881-5p hsa-miR-367-5p hsa-miR-383-3p hsa-miR-1911-5p hsa-miR-488-3p hsa-miR-301a-3p hsa-miR-494-3p hsa-miR-4701-5p hsa-miR-215-3p hsa-miR-4777-5p hsa-miR-6084 hsa-miR-6771-5p hsa-miR-7843-5p hsa-miR-508-5p hsa-miR-4658 hsa-miR-4264 hsa-miR-3157-5p hsa-miR-4458 hsa-miR-6872-3p hsa-miR-6740-3p
hsa-miR-4665-5p hsa-miR-410-3p hsa-miR-520d-5p hsa-miR-197-3p hsa-miR-149-3p hsa-miR-374b-5p hsa-miR-4257 hsa-miR-365a-3p hsa-miR-3612 hsa-miR-4640-3p hsa-miR-4423-3p hsa-miR-466 hsa-miR-3926 hsa-miR-5692a hsa-miR-3939 hsa-miR-6736-3p hsa-miR-328-3p hsa-miR-6133 hsa-miR-4699-5p hsa-miR-3145-3p hsa-miR-570-3p hsa-miR-3614-5p hsa-miR-500a-3p hsa-miR-4448 hsa-miR-4789-5p
hsa-miR-8084 hsa-miR-148b-3p hsa-miR-432-5p hsa-miR-6747-3p hsa-miR-1268b hsa-miR-4488 hsa-miR-6775-5p hsa-miR-345-3p hsa-miR-6768-3p hsa-miR-4797-3p hsa-miR-365b-3p hsa-miR-4452 hsa-miR-148a-5p hsa-miR-6733-5p hsa-miR-3617-5p hsa-miR-6762-5p hsa-miR-3191-3p hsa-miR-1233-5p hsa-miR-7106-3p hsa-miR-195-3p hsa-miR-4496 hsa-miR-1537-3p hsa-miR-4269 hsa-miR-4793-3p hsa-miR-5088-3p
hsa-miR-4310 hsa-miR-492 hsa-miR-3960 hsa-miR-4473 hsa-miR-4463 hsa-miR-4726-3p hsa-miR-3189-3p hsa-miR-6727-3p hsa-miR-29b-3p hsa-miR-4705 hsa-miR-519a-5p hsa-miR-34c-5p hsa-miR-1226-5p hsa-miR-6760-5p hsa-miR-7162-5p hsa-miR-4644 hsa-miR-6755-5p hsa-miR-676-5p hsa-miR-182-3p hsa-miR-4740-3p hsa-miR-661 hsa-miR-570-5p hsa-miR-374c-5p hsa-miR-519c-5p hsa-miR-3116
hsa-miR-6822-3p hsa-miR-210-3p hsa-miR-196a-3p hsa-miR-1226-3p hsa-miR-3184-5p hsa-miR-4482-3p hsa-miR-30c-2-3p hsa-miR-196b-5p hsa-miR-4724-5p hsa-miR-2355-3p hsa-miR-4760-5p hsa-miR-8085 hsa-miR-101-3p hsa-miR-6515-3p hsa-miR-487a-3p hsa-miR-7108-5p hsa-miR-6796-5p hsa-miR-889-3p hsa-miR-632 hsa-miR-6860 hsa-miR-875-3p hsa-miR-3672 hsa-miR-548aj-3p hsa-miR-6884-5p hsa-miR-6840-5p
hsa-miR-372-3p hsa-miR-548as-3p hsa-miR-548ap-3p hsa-miR-3182 hsa-miR-599 hsa-miR-1291 hsa-miR-659-3p hsa-miR-8066 hsa-miR-4522 hsa-miR-10b-5p hsa-miR-4486 hsa-miR-656-5p hsa-miR-202-3p hsa-miR-3152-3p hsa-miR-6835-3p hsa-miR-6847-3p hsa-miR-600 hsa-miR-6801-3p hsa-miR-4699-3p hsa-miR-6741-3p hsa-miR-6800-5p hsa-miR-3140-3p hsa-miR-335-3p hsa-miR-3120-5p hsa-miR-3200-5p
hsa-miR-6818-5p hsa-miR-24-1-5p hsa-miR-1288-5p hsa-miR-4481 hsa-miR-1238-3p hsa-miR-3127-5p hsa-miR-143-3p hsa-miR-204-3p hsa-miR-491-3p hsa-miR-5580-3p hsa-miR-6883-5p hsa-miR-302f hsa-miR-588 hsa-miR-1281 hsa-let-7c-3p hsa-miR-1910-3p hsa-miR-8083 hsa-miR-3941 hsa-miR-6837-5p hsa-miR-4756-5p hsa-miR-4716-3p hsa-miR-214-5p hsa-miR-3680-3p hsa-miR-4662a-5p hsa-miR-125b-2-3p
hsa-miR-1224-3p hsa-miR-4750-3p hsa-miR-10a-3p hsa-miR-4255 hsa-miR-4768-5p hsa-miR-498-5p hsa-miR-155-5p hsa-miR-4753-5p hsa-miR-412-3p hsa-miR-6878-5p hsa-miR-510-3p hsa-miR-625-5p hsa-miR-6891-5p hsa-miR-18b-5p hsa-miR-664b-3p hsa-miR-552-3p hsa-miR-1976 hsa-miR-346 hsa-miR-7-1-3p hsa-miR-497-5p hsa-miR-4659b-3p hsa-miR-181a-5p hsa-miR-506-5p hsa-miR-4330 hsa-miR-185-5p
hsa-miR-4267 hsa-miR-544b hsa-miR-6511a-5p hsa-miR-218-2-3p hsa-miR-6789-3p hsa-miR-4649-3p hsa-miR-132-3p hsa-miR-6073 hsa-miR-29a-3p hsa-miR-548t-3p hsa-miR-6829-3p hsa-miR-548aq-3p hsa-miR-580-5p hsa-miR-6126 hsa-miR-4761-5p hsa-miR-1253 hsa-miR-4775 hsa-miR-542-3p hsa-miR-323b-3p hsa-miR-584-5p hsa-miR-7158-3p hsa-miR-377-3p hsa-miR-3622a-5p hsa-miR-6131 hsa-miR-519e-5p
hsa-miR-5191 hsa-miR-6869-5p hsa-miR-654-3p hsa-miR-4326 hsa-miR-129-1-3p hsa-miR-4455 hsa-miR-2276-5p hsa-miR-371b-5p hsa-miR-30d-5p hsa-miR-486-3p hsa-miR-4741 hsa-miR-146a-5p hsa-miR-548s hsa-miR-9500 hsa-miR-523-5p hsa-miR-6824-5p hsa-miR-1180-3p hsa-miR-6844 hsa-miR-221-5p hsa-miR-550b-2-5p hsa-miR-4261 hsa-let-7g-5p hsa-miR-3606-5p hsa-miR-767-3p hsa-miR-6880-5p
hsa-miR-3190-5p hsa-miR-6800-3p hsa-miR-6753-5p hsa-miR-3158-3p hsa-miR-2116-3p hsa-miR-519b-5p hsa-miR-3664-5p hsa-miR-4772-3p hsa-miR-6867-3p hsa-miR-5589-5p hsa-miR-548x-3p hsa-miR-3183 hsa-miR-137-3p hsa-miR-6803-3p hsa-miR-6822-5p hsa-miR-4784 hsa-miR-1973 hsa-miR-568 hsa-miR-6514-3p hsa-miR-6769b-3p hsa-miR-3165 hsa-miR-3167 hsa-miR-6501-5p hsa-miR-6760-3p hsa-miR-550b-3p
hsa-miR-1252-5p hsa-miR-409-5p hsa-miR-6794-5p hsa-miR-548f-5p hsa-miR-4680-5p hsa-miR-6816-5p hsa-miR-891a-3p hsa-miR-4753-3p hsa-miR-550a-3p hsa-miR-526b-5p hsa-miR-200c-3p hsa-miR-499a-5p hsa-miR-1265 hsa-miR-1471 hsa-miR-6890-3p hsa-miR-3662 hsa-miR-4292 hsa-miR-6790-5p hsa-miR-4286 hsa-miR-7843-3p hsa-miR-3150b-3p hsa-miR-302c-5p hsa-miR-7978 hsa-miR-484 hsa-miR-4445-3p
hsa-miR-193b-3p hsa-miR-6736-5p hsa-miR-5189-3p hsa-miR-6777-3p hsa-miR-6846-3p hsa-miR-7845-5p hsa-miR-3667-3p hsa-miR-6758-5p hsa-miR-4469 hsa-miR-5695 hsa-miR-208b-5p hsa-miR-2052 hsa-miR-4287 hsa-miR-194-5p hsa-miR-5579-3p hsa-miR-4743-3p hsa-miR-99b-3p hsa-miR-4742-3p hsa-miR-455-5p hsa-miR-22-3p hsa-miR-145-5p hsa-miR-4265 hsa-miR-4646-5p hsa-miR-6870-5p hsa-miR-3143
hsa-miR-1263 hsa-miR-425-3p hsa-miR-3161 hsa-miR-516a-3p hsa-miR-6886-3p hsa-miR-1294 hsa-miR-1915-3p hsa-miR-6889-5p hsa-miR-4765 hsa-miR-1295b-3p hsa-miR-3972 hsa-miR-4726-5p hsa-miR-6836-3p hsa-miR-561-5p hsa-miR-204-5p hsa-miR-1269b hsa-miR-5693 hsa-miR-6743-3p hsa-miR-138-1-3p hsa-miR-6804-5p hsa-miR-6867-5p hsa-miR-627-3p hsa-miR-5004-3p hsa-miR-5010-5p hsa-miR-6514-5p
hsa-miR-3611 hsa-miR-136-3p hsa-miR-4282 hsa-miR-150-3p hsa-miR-4668-5p hsa-miR-4778-3p hsa-miR-1269a hsa-miR-4698 hsa-miR-4638-5p hsa-miR-3121-5p hsa-miR-4659a-3p hsa-miR-6804-3p hsa-miR-1247-3p hsa-miR-499b-3p hsa-miR-4691-5p hsa-miR-6807-5p hsa-let-7i-5p hsa-miR-522-3p hsa-miR-4657 hsa-miR-3198 hsa-miR-4675 hsa-miR-7977 hsa-miR-4749-3p hsa-miR-548u hsa-miR-6726-5p
hsa-miR-4773 hsa-miR-766-5p hsa-miR-3918 hsa-miR-224-3p hsa-miR-5591-5p hsa-miR-4252 hsa-miR-1306-5p hsa-miR-496 hsa-miR-19a-3p hsa-miR-7847-3p hsa-miR-4647 hsa-miR-486-5p hsa-miR-363-3p hsa-miR-6775-3p hsa-miR-6810-3p hsa-miR-302a-3p hsa-miR-92b-3p hsa-miR-6842-3p hsa-miR-519d-5p hsa-miR-378g hsa-miR-7848-3p hsa-miR-6809-3p hsa-miR-6134 hsa-miR-889-5p hsa-miR-6513-5p
hsa-miR-188-3p hsa-miR-8067 hsa-miR-524-5p hsa-miR-6876-3p hsa-miR-6827-3p hsa-miR-128-1-5p hsa-miR-502-5p hsa-miR-3614-3p hsa-miR-4276 hsa-miR-340-5p hsa-miR-548g-3p hsa-miR-4769-5p hsa-miR-6779-3p hsa-miR-6128 hsa-miR-1178-3p hsa-miR-29b-2-5p hsa-miR-370-3p hsa-miR-4723-5p hsa-miR-3170 hsa-miR-2682-3p hsa-miR-526a-5p hsa-miR-203b-3p hsa-miR-548ac hsa-miR-7162-3p hsa-miR-4433b-5p
hsa-miR-6769b-5p hsa-miR-141-5p hsa-miR-6845-5p hsa-miR-3942-3p hsa-miR-708-3p hsa-miR-6890-5p hsa-miR-3529-3p hsa-miR-1908-5p hsa-miR-628-3p hsa-miR-3616-3p hsa-miR-6802-3p hsa-miR-938 hsa-miR-3940-3p hsa-miR-1266-3p hsa-miR-4293 hsa-miR-221-3p hsa-miR-15a-5p hsa-miR-148a-3p hsa-miR-125a-3p hsa-miR-652-5p hsa-miR-5090 hsa-miR-6882-3p hsa-miR-1197 hsa-miR-6797-5p hsa-miR-4739
hsa-let-7d-5p hsa-miR-6787-3p hsa-miR-3187-3p hsa-miR-4433a-5p hsa-miR-4443 hsa-miR-297 hsa-miR-514a-3p hsa-miR-3940-5p hsa-miR-522-5p hsa-miR-548e-5p hsa-miR-6826-3p hsa-miR-302d-3p hsa-miR-302c-3p hsa-miR-7160-5p hsa-miR-141-3p hsa-miR-3619-5p hsa-miR-15b-5p hsa-miR-4778-5p hsa-miR-4770 hsa-miR-6752-3p hsa-miR-7153-5p hsa-miR-4711-3p hsa-miR-5584-5p hsa-miR-129-2-3p hsa-miR-6761-5p
hsa-miR-4324 hsa-miR-6165 hsa-miR-136-5p hsa-miR-5000-5p hsa-miR-548al hsa-miR-483-3p hsa-miR-548g-5p hsa-miR-122b-5p hsa-miR-4749-5p hsa-miR-7159-3p hsa-miR-507 hsa-miR-7851-3p hsa-miR-3199 hsa-miR-1264 hsa-miR-3613-3p hsa-miR-1298-5p hsa-miR-548j-3p hsa-miR-887-5p hsa-miR-3160-3p hsa-miR-6125 hsa-miR-1245b-5p hsa-miR-4708-5p hsa-miR-762 hsa-miR-6502-3p hsa-miR-1250-3p
hsa-miR-3925-3p hsa-miR-4529-3p hsa-miR-548an hsa-miR-410-5p hsa-miR-30a-5p hsa-miR-6877-5p hsa-miR-877-5p hsa-miR-455-3p hsa-miR-4518 hsa-miR-6856-5p hsa-miR-6759-5p hsa-miR-5685 hsa-miR-513b-5p hsa-miR-5696 hsa-miR-373-3p hsa-miR-6782-3p hsa-miR-920 hsa-miR-19b-3p hsa-miR-3692-3p hsa-miR-874-5p hsa-miR-4715-3p hsa-miR-1237-3p hsa-miR-100-5p hsa-miR-7153-3p hsa-miR-626
hsa-miR-4700-5p hsa-miR-6870-3p hsa-miR-1273h-5p hsa-miR-6127 hsa-miR-544a hsa-miR-6748-5p hsa-miR-6894-3p hsa-miR-1287-3p hsa-miR-4793-5p hsa-miR-543 hsa-miR-4493 hsa-miR-4297 hsa-miR-367-3p hsa-miR-4430 hsa-miR-514b-3p hsa-miR-4720-5p hsa-miR-20b-5p hsa-miR-6853-5p hsa-miR-515-5p hsa-miR-4707-3p hsa-miR-548aw hsa-miR-658 hsa-miR-3689a-3p hsa-miR-6875-5p hsa-miR-6852-3p
hsa-miR-19b-1-5p hsa-miR-4632-3p hsa-miR-4428 hsa-miR-219b-5p hsa-miR-1469 hsa-miR-664a-5p hsa-miR-95-5p hsa-miR-6766-5p hsa-miR-802 hsa-miR-324-3p hsa-miR-382-5p hsa-miR-135a-3p hsa-miR-3155b hsa-miR-10a-5p hsa-miR-1304-5p hsa-miR-500b-3p hsa-miR-6880-3p hsa-miR-6861-3p hsa-miR-342-3p hsa-miR-6892-3p hsa-miR-3605-5p hsa-miR-6846-5p hsa-miR-4654 hsa-miR-4478 hsa-miR-1285-3p
hsa-miR-34a-5p hsa-miR-133a-3p hsa-miR-449b-3p hsa-miR-1287-5p hsa-miR-362-3p hsa-miR-8072 hsa-miR-145-3p hsa-miR-4645-5p hsa-miR-548at-3p hsa-miR-146b-5p hsa-miR-3689d hsa-miR-127-5p hsa-miR-28-5p hsa-miR-890 hsa-miR-6742-3p hsa-miR-4271 hsa-miR-585-3p hsa-miR-584-3p hsa-miR-433-5p hsa-miR-505-3p hsa-miR-5001-5p hsa-miR-6799-5p hsa-miR-6794-3p hsa-miR-192-3p hsa-miR-4735-5p
hsa-miR-125b-5p hsa-miR-6849-3p hsa-miR-4423-5p hsa-miR-411-3p hsa-miR-5197-5p hsa-miR-93-5p hsa-miR-4474-5p hsa-miR-3154 hsa-miR-548d-3p hsa-miR-6866-3p hsa-miR-4468 hsa-miR-655-5p hsa-miR-6787-5p hsa-miR-7113-5p hsa-miR-4273 hsa-let-7a-5p hsa-miR-4689 hsa-miR-873-5p hsa-miR-4666a-5p hsa-miR-3690 hsa-miR-6820-5p hsa-miR-519a-3p hsa-miR-3913-5p hsa-miR-4707-5p hsa-miR-215-5p
hsa-miR-499a-3p hsa-miR-6734-3p hsa-miR-361-3p hsa-miR-6765-5p hsa-miR-6777-5p hsa-miR-190a-3p hsa-miR-7107-5p hsa-miR-143-5p hsa-miR-26a-5p hsa-miR-3173-5p hsa-miR-4732-3p hsa-miR-299-5p hsa-miR-200a-3p hsa-miR-4743-5p hsa-miR-3978 hsa-miR-4693-3p hsa-miR-6785-5p hsa-miR-590-3p hsa-miR-6858-5p hsa-miR-1245b-3p hsa-miR-1200 hsa-miR-526b-3p hsa-miR-4306 hsa-miR-490-5p hsa-miR-6868-3p
hsa-miR-320a-3p hsa-miR-99a-5p hsa-miR-4677-3p hsa-miR-4722-3p hsa-miR-8064 hsa-miR-519b-3p hsa-miR-6740-5p hsa-miR-512-5p hsa-miR-8058 hsa-miR-4482-5p hsa-miR-5194 hsa-miR-6881-3p hsa-miR-4803 hsa-miR-361-5p hsa-miR-8081 hsa-miR-6089 hsa-miR-6792-3p hsa-miR-214-3p hsa-miR-1267 hsa-miR-520c-3p hsa-miR-3124-3p hsa-miR-5196-3p hsa-miR-5683 hsa-miR-27a-5p hsa-miR-6834-3p
hsa-miR-323b-5p hsa-miR-186-3p hsa-miR-382-3p hsa-miR-512-3p hsa-miR-338-3p hsa-miR-6734-5p hsa-miR-122-3p hsa-miR-1292-5p hsa-miR-4511 hsa-miR-548ag hsa-miR-6828-5p hsa-miR-4322 hsa-miR-4638-3p hsa-miR-8059 hsa-miR-185-3p hsa-miR-541-5p hsa-miR-4524b-5p hsa-miR-548c-3p hsa-miR-4436a hsa-miR-4464 hsa-miR-196b-3p hsa-miR-4709-3p hsa-miR-656-3p hsa-miR-450b-5p hsa-miR-4794
hsa-miR-27b-3p hsa-miR-6499-5p hsa-miR-4714-3p hsa-miR-4721 hsa-miR-18a-5p hsa-miR-4319 hsa-miR-6784-5p hsa-miR-5009-5p hsa-miR-3187-5p hsa-miR-6799-3p hsa-miR-4716-5p hsa-miR-4700-3p hsa-miR-491-5p hsa-miR-4320 hsa-miR-6830-3p hsa-miR-548ae-3p hsa-miR-4266 hsa-miR-452-3p hsa-miR-1283 hsa-miR-6715b-5p hsa-miR-603 hsa-miR-769-3p hsa-miR-3714 hsa-miR-4471 hsa-miR-4660
hsa-miR-199a-5p hsa-miR-489-3p hsa-let-7c-5p hsa-miR-3064-3p hsa-miR-3141 hsa-miR-6510-3p hsa-miR-6739-3p hsa-miR-4673 hsa-miR-3185 hsa-miR-6516-5p hsa-miR-340-3p hsa-miR-4755-3p hsa-miR-519c-3p hsa-miR-922 hsa-miR-181a-2-3p hsa-miR-6746-5p hsa-miR-612 hsa-miR-6748-3p hsa-miR-4309 hsa-miR-6716-5p hsa-miR-4533 hsa-miR-518a-5p hsa-miR-3135a hsa-miR-5582-3p hsa-miR-5587-3p
hsa-miR-4279 hsa-miR-6780a-5p hsa-miR-1-3p hsa-miR-8063 hsa-miR-7106-5p hsa-miR-1912-3p hsa-miR-513b-3p hsa-miR-644a hsa-miR-1266-5p hsa-miR-6778-3p hsa-miR-6782-5p hsa-miR-8087 hsa-miR-6754-5p hsa-miR-138-5p hsa-miR-6796-3p hsa-miR-30a-3p hsa-miR-206 hsa-miR-424-3p hsa-miR-4697-5p hsa-miR-3145-5p hsa-miR-4284 hsa-miR-182-5p hsa-miR-4659b-5p hsa-miR-4498 hsa-miR-6832-3p
hsa-miR-3179 hsa-miR-5583-3p hsa-miR-5094 hsa-miR-3622a-3p hsa-miR-888-5p hsa-miR-520c-5p hsa-miR-3654 hsa-miR-551b-5p hsa-miR-20a-5p hsa-miR-1180-5p hsa-miR-4432 hsa-miR-4281 hsa-miR-4307 hsa-miR-5571-5p hsa-miR-6864-5p hsa-miR-6745 hsa-miR-569 hsa-miR-4435 hsa-miR-28-3p hsa-miR-4515 hsa-miR-6887-3p hsa-miR-4670-3p hsa-miR-1293 hsa-miR-942-5p hsa-miR-6511a-3p
hsa-miR-539-5p hsa-miR-488-5p hsa-miR-3934-5p hsa-miR-8077 hsa-miR-3180-5p hsa-miR-500a-5p hsa-miR-98-5p hsa-miR-3130-3p hsa-miR-7110-3p hsa-miR-6853-3p hsa-miR-5193 hsa-miR-106a-5p hsa-miR-4769-3p hsa-miR-589-5p hsa-miR-1262 hsa-miR-6848-3p hsa-miR-423-5p hsa-miR-431-5p hsa-miR-548ay-3p hsa-miR-4652-3p hsa-miR-378j hsa-miR-1236-5p hsa-miR-330-3p hsa-miR-196a-5p hsa-miR-377-5p
hsa-miR-6739-5p hsa-miR-1470 hsa-miR-3139 hsa-miR-3173-3p hsa-miR-516b-3p hsa-miR-520h hsa-miR-126-5p hsa-miR-4328 hsa-miR-130b-5p hsa-miR-5590-5p hsa-miR-4520-3p hsa-miR-583 hsa-miR-6873-5p hsa-miR-1233-3p hsa-miR-940 hsa-miR-3919 hsa-miR-557 hsa-miR-493-3p hsa-miR-103a-3p hsa-miR-6508-5p hsa-miR-6509-3p hsa-miR-648 hsa-miR-6818-3p hsa-miR-124-3p hsa-miR-652-3p
hsa-miR-6817-5p hsa-miR-181d-5p hsa-miR-3915 hsa-miR-525-3p hsa-miR-19a-5p hsa-miR-3065-5p hsa-miR-194-3p hsa-miR-4747-5p hsa-miR-4524a-3p hsa-miR-7706 hsa-miR-26b-5p hsa-miR-4537 hsa-miR-142-3p hsa-miR-7114-3p hsa-miR-4637 hsa-miR-493-5p hsa-miR-3675-3p hsa-miR-629-5p hsa-miR-101-5p hsa-miR-378a-3p hsa-miR-5087 hsa-miR-329-5p hsa-miR-1323 hsa-miR-4538 hsa-miR-6783-5p
hsa-miR-451b hsa-miR-8061 hsa-miR-6086 hsa-miR-520e-3p hsa-miR-4797-5p hsa-miR-200a-5p hsa-miR-4776-3p hsa-miR-130a-5p hsa-miR-548aa hsa-miR-374a-5p hsa-miR-5006-3p hsa-miR-637 hsa-miR-1275 hsa-miR-4684-5p hsa-miR-6791-3p hsa-miR-4283 hsa-miR-6744-5p hsa-miR-4798-3p hsa-miR-4445-5p hsa-miR-3194-5p hsa-miR-3120-3p hsa-miR-3202 hsa-miR-520a-5p hsa-miR-373-5p hsa-miR-8082
hsa-miR-4312 hsa-miR-6720-5p hsa-miR-379-3p hsa-miR-4663 hsa-miR-3909 hsa-miR-4251 hsa-miR-4438 hsa-miR-6834-5p hsa-miR-1193 hsa-miR-4634 hsa-miR-6851-5p hsa-miR-27b-5p hsa-miR-144-3p hsa-miR-4254 hsa-miR-619-5p hsa-miR-4795-3p hsa-miR-3620-3p hsa-miR-4640-5p hsa-miR-1236-3p hsa-miR-4477a hsa-miR-3121-3p hsa-miR-6873-3p hsa-miR-6771-3p hsa-miR-4677-5p hsa-miR-15b-3p
hsa-let-7g-3p hsa-miR-6515-5p hsa-miR-5694 hsa-miR-581 hsa-miR-7156-5p hsa-miR-4325 hsa-miR-135b-5p hsa-miR-4745-5p hsa-miR-4311 hsa-miR-1296-3p hsa-miR-4525 hsa-miR-671-5p hsa-miR-4683 hsa-miR-30e-3p hsa-miR-545-5p hsa-miR-191-5p hsa-let-7b-5p hsa-miR-3975 hsa-miR-892b hsa-miR-508-3p hsa-miR-7157-5p hsa-miR-3133 hsa-miR-432-3p hsa-miR-7703 hsa-miR-21-5p
hsa-miR-30c-5p hsa-miR-32-5p hsa-miR-2392 hsa-miR-6827-5p hsa-miR-1202 hsa-miR-6508-3p hsa-miR-4671-3p hsa-miR-4483 hsa-miR-372-5p hsa-miR-6781-3p hsa-miR-4499 hsa-miR-6837-3p hsa-miR-126-3p hsa-miR-6512-3p hsa-miR-6512-5p hsa-miR-4796-3p hsa-miR-4706 hsa-miR-4648 hsa-miR-135b-3p hsa-miR-939-3p hsa-miR-4738-3p hsa-miR-3130-5p hsa-miR-5011-5p hsa-miR-1277-5p hsa-miR-548ba
hsa-miR-298 hsa-miR-4429 hsa-miR-760 hsa-miR-4421 hsa-miR-6817-3p hsa-miR-6888-3p hsa-miR-4728-5p hsa-miR-4718 hsa-miR-363-5p hsa-miR-2117 hsa-miR-24-2-5p hsa-miR-4727-5p hsa-miR-548ah-3p hsa-miR-4722-5p hsa-miR-7-2-3p hsa-miR-139-5p hsa-miR-25-3p hsa-miR-3180 hsa-miR-708-5p hsa-miR-485-5p hsa-miR-6893-5p hsa-miR-6077 hsa-miR-8055 hsa-miR-6083 hsa-miR-320d
hsa-miR-4280 hsa-miR-5003-3p hsa-miR-122-5p hsa-miR-4684-3p hsa-miR-8073 hsa-miR-5787 hsa-miR-5089-5p hsa-miR-1911-3p hsa-miR-5581-5p hsa-miR-2467-3p hsa-miR-641 hsa-miR-548p hsa-miR-6848-5p hsa-miR-1185-5p hsa-miR-5196-5p hsa-miR-4667-3p hsa-miR-33a-3p hsa-miR-6888-5p hsa-miR-1299 hsa-miR-4431 hsa-miR-5189-5p hsa-miR-6785-3p hsa-miR-371a-5p hsa-miR-3135b hsa-miR-2355-5p
hsa-miR-30b-3p hsa-miR-6715b-3p hsa-miR-200c-5p hsa-miR-4303 hsa-miR-6502-5p hsa-miR-1255b-5p hsa-miR-4725-3p hsa-miR-4768-3p hsa-miR-642b-5p hsa-miR-1227-5p hsa-miR-222-3p hsa-miR-4710 hsa-miR-4457 hsa-miR-3663-5p hsa-miR-761 hsa-miR-30e-5p hsa-miR-2053 hsa-miR-6757-5p hsa-miR-1304-3p hsa-miR-509-3p hsa-miR-3180-3p hsa-miR-424-5p hsa-miR-4492 hsa-miR-616-5p hsa-miR-1251-5p
hsa-miR-323a-3p hsa-miR-4632-5p hsa-miR-4786-5p hsa-miR-605-5p hsa-miR-4695-5p hsa-miR-5008-5p hsa-miR-519d-3p hsa-miR-4300 hsa-miR-561-3p hsa-miR-6839-5p hsa-miR-6778-5p hsa-miR-6088 hsa-miR-1255a hsa-miR-4290 hsa-miR-23a-3p hsa-miR-518f-5p hsa-miR-3678-5p hsa-miR-4529-5p hsa-miR-374a-3p hsa-miR-642a-5p hsa-miR-2113 hsa-miR-6865-5p hsa-miR-1248 hsa-miR-4801 hsa-miR-6765-3p
hsa-miR-106a-3p hsa-miR-4270 hsa-miR-6763-3p hsa-miR-5585-3p hsa-miR-4642 hsa-miR-6811-3p hsa-miR-3134 hsa-miR-4517 hsa-miR-6809-5p hsa-miR-6735-5p hsa-miR-6773-3p hsa-miR-6841-3p hsa-miR-4436b-5p hsa-miR-7111-5p hsa-miR-4639-3p hsa-miR-3074-5p hsa-miR-647 hsa-miR-6856-3p hsa-miR-1228-3p hsa-miR-4256 hsa-miR-5190 hsa-miR-5690 hsa-miR-181c-5p hsa-miR-6857-3p hsa-miR-1914-3p
hsa-miR-452-5p hsa-miR-520b-3p hsa-miR-6768-5p hsa-miR-4495 hsa-miR-3148 hsa-miR-6806-5p hsa-miR-6871-3p hsa-miR-651-3p hsa-miR-211-5p hsa-miR-660-5p hsa-miR-6828-3p hsa-miR-3142 hsa-miR-331-3p hsa-miR-3689b-3p hsa-miR-606 hsa-miR-503-5p hsa-miR-6825-5p hsa-miR-574-5p hsa-miR-3155a hsa-miR-409-3p hsa-miR-504-3p hsa-miR-4470 hsa-miR-552-5p hsa-miR-6757-3p hsa-miR-631
hsa-miR-6511b-3p hsa-miR-8485 hsa-miR-152-3p hsa-miR-564 hsa-miR-4762-3p hsa-miR-1910-5p hsa-miR-219b-3p hsa-miR-3196 hsa-miR-6839-3p hsa-miR-6878-3p hsa-miR-6749-3p hsa-miR-16-5p hsa-miR-3194-3p hsa-miR-6815-5p hsa-miR-4503 hsa-miR-4313 hsa-miR-650 hsa-miR-365b-5p hsa-miR-3652 hsa-miR-151a-3p hsa-miR-4268 hsa-miR-613 hsa-miR-19b-2-5p hsa-miR-6738-5p hsa-miR-3659
hsa-miR-593-3p hsa-miR-3686 hsa-miR-548ai hsa-miR-4296 hsa-miR-490-3p hsa-miR-30d-3p hsa-miR-4523 hsa-miR-22-5p hsa-miR-6780a-3p hsa-miR-548av-3p
